# exocytosis

Organism: Mus musculus
Source: Gene Ontology annotations
Aspect: biological process
Evidence codes: IBA biological aspect of ancestor; IDA direct assay; IEA electronic annotation; IMP mutant phenotype; ISO sequence orthology; ISS sequence or structural similarity; TAS traceable author statement

A process of secretion by a cell that results in the release of intracellular molecules (e.g. hormones, matrix proteins) contained within a membrane-bounded vesicle. Exocytosis can occur either by full fusion, when the vesicle collapses into the plasma membrane, or by a kiss-and-run mechanism that involves the formation of a transient contact, a pore, between a granule (for example of chromaffin cells) and the plasma membrane. The latter process most of the time leads to only partial secretion of the granule content. Exocytosis begins with steps that prepare vesicles for fusion with the membrane (tethering and docking) and ends when molecules are secreted from the cell.

Genes annotated directly (35):
- Arfgef2 (ARF guanine nucleotide exchange factor 2): involved in, ISO; IEA
- Sytl3 (synaptotagmin-like 3): acts upstream of or within, IDA PMID:12590134 | involved in, IBA; IEA
- Rab3a (RAB3A, member RAS oncogene family): involved in, IEA; ISO
- Trim72 (tripartite motif-containing 72): involved in, TAS PMID:19029292
- Kcnq2 (potassium voltage-gated channel, subfamily Q, member 2): acts upstream of or within, IMP PMID:21466805
- Vamp7 (vesicle-associated membrane protein 7): involved in, IBA; ISO
- Stxbp5 (syntaxin binding protein 5 (tomosyn)): acts upstream of or within, IDA PMID:12832401 | involved in, IBA
- Snap23 (synaptosomal-associated protein 23): acts upstream of or within, IMP PMID:18505797 | involved in, IBA; IEA
- Stxbp3 (syntaxin binding protein 3): acts upstream of or within, IMP PMID:19188424 | involved in, IEA
- Stx3 (syntaxin 3): acts upstream of or within, IMP PMID:18505797
- Exoc3l (exocyst complex component 3-like): involved in, IDA PMID:18480549; IEA; IBA
- Rab27a (RAB27A, member RAS oncogene family): involved in, IBA; IEA; ISO
- Sytl1 (synaptotagmin-like 1): involved in, IDA PMID:18266782; IBA; IEA; ISO
- Nrxn1 (neurexin I): acts upstream of or within, ISO
- Sytl5 (synaptotagmin-like 5): acts upstream of or within, IDA PMID:12590134 | involved in, IBA; IEA
- Myh10 (myosin, heavy polypeptide 10, non-muscle): acts upstream of or within, IMP PMID:14617807
- Prss12 (serine protease 12 neurotrypsin (motopsin)): involved in, IDA PMID:18272678
- Mfsd8 (major facilitator superfamily domain containing 8): acts upstream of or within, IMP (occurs in cerebellar granule cell precursor) PMID:30301600
- Myo5a (myosin VA): acts upstream of or within, IMP PMID:15788565
- Ccl3 (C-C motif chemokine ligand 3): involved in, ISS
- Scamp1 (secretory carrier membrane protein 1): acts upstream of or within, IMP (occurs in mast cell) PMID:10551807 | involved in, IBA
- Stxbp1 (syntaxin binding protein 1): acts upstream of or within, IMP (occurs in adrenal medulla chromaffin cell; occurs in adrenal gland) PMID:11545717 | involved in, ISO; IEA
- Ccl5 (C-C motif chemokine ligand 5): involved in, IEA; ISO
- Myo1g (myosin IG): acts upstream of or within, IMP (occurs in B cell) PMID:24310084
- Sytl2 (synaptotagmin-like 2): involved in, IDA PMID:18266782; IBA; IEA; ISO
- Washc5 (WASH complex subunit 5): acts upstream of or within, ISO PMID:30061306
- Grxcr1 (glutaredoxin, cysteine rich 1): acts upstream of or within, IMP (occurs in cochlear inner hair cell) PMID:35235570
- Mia3 (MIA SH3 domain ER export factor 3): involved in, ISS; ISO
- Stxbp2 (syntaxin binding protein 2): acts upstream of or within, IMP PMID:18505797 | involved in, IEA
- Kcnq3 (potassium voltage-gated channel, subfamily Q, member 3): acts upstream of or within, IMP PMID:21466805
- Exoc8 (exocyst complex component 8): acts upstream of or within, ISO | involved in, IEA
- Nlrp5 (NLR family, pyrin domain containing 5): involved in, IMP PMID:24374158
- Scrn1 (secernin 1): involved in, ISS
- Sytl4 (synaptotagmin-like 4): acts upstream of or within, IDA PMID:12590134 | involved in, IBA; IEA
- Cdk16 (cyclin dependent kinase 16): involved in, IMP PMID:16461345; IBA

Genes annotated directly: involved in, ISO (6):
- Cacna1c (calcium channel, voltage-dependent, L type, alpha 1C subunit)
- Ccl8 (C-C motif chemokine ligand 8)
- Ccr1 (C-C motif chemokine receptor 1)
- Ccr1l1 (C-C motif chemokine receptor 1 like 1)
- Cdk5 (cyclin dependent kinase 5)
- Gcgr (glucagon receptor)

Genes annotated directly: involved in, IEA (6):
- Rims1 (regulating synaptic membrane exocytosis 1)
- Rims2 (regulating synaptic membrane exocytosis 2)
- Rims3 (regulating synaptic membrane exocytosis 3)
- Rims4 (regulating synaptic membrane exocytosis 4)
- Rph3a (rabphilin 3A)
- Sycn (syncollin)

Genes annotated directly: involved in, IEA; IBA (8):
- Exoc1 (exocyst complex component 1)
- Exoc2 (exocyst complex component 2)
- Exoc3 (exocyst complex component 3)
- Exoc3l2 (exocyst complex component 3-like 2)
- Exoc3l4 (exocyst complex component 3-like 4)
- Exoc4 (exocyst complex component 4)
- Exoc7 (exocyst complex component 7)
- Tnfaip2 (tumor necrosis factor, alpha-induced protein 2)

Genes annotated directly: involved in, IBA (38):
Cadps, Cadps2, Exoc5, Exoc6, Exoc6b, Rab10, Rab11a, Rab12, Rab13, Rab15, Rab25, Rab27b, Rab3b, Rab3c, Rab3d, Rab40b, Rab40c, Rab8a, Rab8b, Scamp2, Scamp3, Scamp4, Scamp5, Snap25, Snap29,
Snap47, Stx11, Stx17, Stx19, Stx1a, Stx1b, Stx2, Stx4a, Stxbp5l, Vamp9, Washc1, Washc3, Wipf3

Further genes annotated to more specific terms (120):
- Crhbp (corticotropin releasing hormone binding protein)
- Rab11b (RAB11B, member RAS oncogene family)
- Pi4k2a (phosphatidylinositol 4-kinase type 2 alpha)
- Efr3a (EFR3 homolog A)
- Ppfia3 (protein tyrosine phosphatase, receptor type, f polypeptide (PTPRF), interacting protein (liprin), alpha 3)
- Rapgef4 (Rap guanine nucleotide exchange factor (GEF) 4)
- Fcer1a (Fc receptor, IgE, high affinity I, alpha polypeptide)
- Arl8b (ADP-ribosylation factor-like 8B)
- Nkg7 (natural killer cell group 7 sequence)
- Reln (reelin)
- Clnk (cytokine-dependent hematopoietic cell linker)
- Tsg101 (tumor susceptibility gene 101)
- Ighe (Immunoglobulin heavy constant epsilon)
- Cd300a (CD300A molecule)
- Napa (N-ethylmaleimide sensitive fusion protein attachment protein alpha)
- Btk (Bruton agammaglobulinemia tyrosine kinase)
- Rab11fip5 (RAB11 family interacting protein 5 (class I))
- Tph1 (tryptophan hydroxylase 1)
- Scn11a (sodium channel, voltage-gated, type XI, alpha)
- Unc13a (unc-13 homolog A)
- Vamp8 (vesicle-associated membrane protein 8)
- Myh9 (myosin, heavy polypeptide 9, non-muscle)
- Rab11fip2 (RAB11 family interacting protein 2 (class I))
- Rph3al (rabphilin 3A-like (without C2 domains))
- Doc2g (double C2, gamma)
- Plek (pleckstrin)
- Milr1 (mast cell immunoglobulin like receptor 1)
- Syngr1 (synaptogyrin 1)
- Chga (chromogranin A)
- Myo1f (myosin IF)
- Syt10 (synaptotagmin X)
- Syt5 (synaptotagmin V)
- Sptbn2 (spectrin beta, non-erythrocytic 2)
- Syn2 (synapsin II)
- Unc13b (unc-13 homolog B)
- Trarg1 (trafficking regulator of GLUT4 (SLC2A4) 1)
- Sacm1l (SAC1 suppressor of actin mutations 1-like (yeast))
- Snca (synuclein, alpha)
- Doc2b (double C2, beta)
- Rasef (RAS and EF hand domain containing)
- Ywhaz (tyrosine 3-monooxygenase/tryptophan 5-monooxygenase activation protein, zeta polypeptide)
- Syt9 (synaptotagmin IX)
- Doc2a (double C2, alpha)
- Syt7 (synaptotagmin VII)
- Coro1a (coronin, actin binding protein 1A)
- Syt8 (synaptotagmin VIII)
- Gnaq (guanine nucleotide binding protein, alpha q polypeptide)
- Mrgprx2 (MAS-related GPR, member X2)
- Adora3 (adenosine A3 receptor)
- Tmed10 (transmembrane p24 trafficking protein 10)
- Cacna1a (calcium channel, voltage-dependent, P/Q type, alpha 1A subunit)
- Syk (spleen tyrosine kinase)
- Orai1 (ORAI calcium release-activated calcium modulator 1)
- Steap2 (six transmembrane epithelial antigen of prostate 2)
- Cplx3 (complexin 3)
- Syt12 (synaptotagmin XII)
- Syt11 (synaptotagmin XI)
- Sdf4 (stromal cell derived factor 4)
- Rab44 (RAB44, member RAS oncogene family)
- Ppp3cb (protein phosphatase 3, catalytic subunit, beta isoform)
- Tmem167 (transmembrane protein 167)
- Kctd9 (potassium channel tetramerisation domain containing 9)
- Prrt2 (proline-rich transmembrane protein 2)
- Arhgap17 (Rho GTPase activating protein 17)
- Synj1 (synaptojanin 1)
- Trim9 (tripartite motif-containing 9)
- Vamp3 (vesicle-associated membrane protein 3)
- Nr4a3 (nuclear receptor subfamily 4, group A, member 3)
- Apold1 (apolipoprotein L domain containing 1)
- Cops5 (COP9 signalosome subunit 5)
- Fcgr4 (Fc receptor, IgG, low affinity IV)
- Syt13 (synaptotagmin XIII)
- Steap3 (STEAP family member 3)
- Snapin (SNAP-associated protein)
- Erc1 (ELKS/RAB6-interacting/CAST family member 1)
- Syt4 (synaptotagmin IV)
- Rasgrp1 (RAS guanyl releasing protein 1)
- P2rx7 (purinergic receptor P2X, ligand-gated ion channel, 7)
- Syt2 (synaptotagmin II)
- Kit (Kit proto-oncogene receptor tyrosine kinase)
- Rab26 (RAB26, member RAS oncogene family)
- Erc2 (ELKS/RAB6-interacting/CAST family member 2)
- Fcer1g (Fc receptor, IgE, high affinity I, gamma polypeptide)
- Tspan18 (tetraspanin 18)
- Tmem167b (transmembrane protein 167B)
- Unc13c (unc-13 homolog C)
- P2rx1 (purinergic receptor P2X, ligand-gated ion channel, 1)
- Gnai1 (G protein subunit alpha i1)
- Trappc11 (trafficking protein particle complex 11)
- Vps41 (VPS41 HOPS complex subunit)
- Grp (gastrin releasing peptide)
- Abca12 (ATP-binding cassette, sub-family A member 12)
- Rab31 (RAB31, member RAS oncogene family)
- Pla2g3 (phospholipase A2, group III)
- Syngr2 (synaptogyrin 2)
- Cplx4 (complexin 4)
- Unc13d (unc-13 homolog D)
- Cbl (Cbl proto-oncogene)
- Syt1 (synaptotagmin I)
- Mrgprb1 (MAS-related GPR, member B1)
- Otof (otoferlin)
- Anxa3 (annexin A3)
- Slc18a2 (solute carrier family 18 (vesicular monoamine), member 2)
- Tmem79 (transmembrane protein 79)
- Syngr3 (synaptogyrin 3)
- Sv2a (synaptic vesicle glycoprotein 2a)
- Nkd2 (naked cuticle 2)
- Vamp1 (vesicle-associated membrane protein 1)
- Mrgprb2 (MAS-related GPR, member B2)
- Eqtn (equatorin, sperm acrosome associated)
- Lyn (Lyn proto-oncogene, Src family tyrosine kinase)
- Cplx2 (complexin 2)
- Rab11fip1 (RAB11 family interacting protein 1 (class I))
- Vamp2 (vesicle-associated membrane protein 2)
- Gpr15lg (G protein coupled receptor 15 ligand)
- Pex5l (peroxisomal biogenesis factor 5-like)
- Syngr4 (synaptogyrin 4)
- Prkaca (protein kinase, cAMP dependent, catalytic, alpha)
- Syt6 (synaptotagmin VI)
- Cplx1 (complexin 1)

Identifier: GO:0006887
Synonyms: vesicle exocytosis
Parent terms: is a vesicle-mediated transport; is a secretion by cell
Child terms with annotated genes: constitutive secretory pathway (4); regulated exocytosis (138); exocytic insertion of neurotransmitter receptor to postsynaptic membrane (7); exocytic process (48); autophagosome-dependent secretion (1); exosomal secretion (5)
